Organism: Gallus gallus
Source: miEAA, GO Annotations indirect mature

microRNAs (1):
gga-miR-124a-3p

microRNA set: laminin binding (GO:0043236)
